Organism: Drosophila melanogaster
Source: Alliance of Genome Resources curated wild-type expression

Genes expressed here (26):
- al (aristaless): (embryonic stage 11, RNA in situ) PMID:8098308; (dorsal closure stage, RNA in situ) PMID:8098308; 6 more
- amos (absent MD neurons and olfactory sensilla): (embryonic stage, RNA in situ) PMID:10707973
- aop (anterior open): (embryonic stage 12, immunohistochemistry) PMID:10079364; (embryonic stage 13, immunohistochemistry) PMID:10079364; 1 more
- ap (apterous): (embryonic stage, RNA in situ) PMID:1349545
- apt (apontic): (embryonic stage 10, northern) PMID:9310327; (embryonic stage 9, northern) PMID:9310327
- ato (atonal): (embryonic stage 11, immunohistochemistry) PMID:22307614
- btd (buttonhead): (blastoderm stage, RNA in situ) PMID:8892232
- cnc (cap-n-collar): (dorsal closure stage, immunohistochemistry) PMID:9778513; (embryonic stage 16, immunohistochemistry) PMID:9778513; 16 more
- Dfd (Deformed): (embryonic stage 15, immunohistochemistry) PMID:1979945; (embryonic stage 15, immunohistochemistry) PMID:9155029; 27 more
- disco (disconnected): (embryonic stage 11, RNA in situ) PMID:12324960
- Dll (Distal-less): (embryonic stage 11, immunohistochemistry) PMID:22307614
- Egfr (Epidermal growth factor receptor): (extended germ band stage, immunohistochemistry) PMID:2226203
- en (engrailed): (embryonic stage 9, in situ reporter) PMID:12835378; (embryonic stage 10, in situ reporter) PMID:12835378; 3 more
- hth (homothorax): (embryonic stage 16, protein expression) PMID:9463350; (dorsal closure stage, RNA in situ) PMID:9463350; 15 more
- kn (knot): (embryonic stage 9, RNA in situ) PMID:10704845; (early extended germ band stage, RNA in situ) PMID:10704845; 4 more
- lab (labial): (embryonic stage, northern) PMID:2461299
- Lim1 (LIM homeobox 1): (embryonic stage 15, immunohistochemistry) PMID:10534618; (embryonic stage 16, immunohistochemistry) PMID:10534618
- pb (proboscipedia): (embryonic stage, immunohistochemistry) PMID:2850265; (embryonic stage 12, immunohistochemistry) PMID:10978284
- prd (paired): (embryonic stage 11, immunohistochemistry) PMID:7873402
- rst (roughest): (embryonic stage 11, RNA in situ) PMID:7503814
- sens (senseless): (embryonic stage 11, immunohistochemistry) PMID:22307614
- slp1 (sloppy paired 1): (embryonic stage 9, immunohistochemistry) PMID:12835380; (embryonic stage 10, immunohistochemistry) PMID:12835380; 3 more
- ss (spineless): (embryonic stage 16, RNA in situ) PMID:9573046; (embryonic stage 9, RNA in situ) PMID:9573046; 9 more
- Taldo (Transaldolase): (embryonic stage 12, immunohistochemistry) PMID:12459274
- tgo (tango): (embryonic stage 14, RNA in situ) PMID:10433921; (embryonic stage 14, immunohistochemistry) PMID:10433921
- tld (tolloid): (embryonic stage 8, RNA in situ) PMID:1840509; (embryonic stage 9, RNA in situ) PMID:1840509

Structure: embryonic mandibular segment
Any mandibular segment of the embryo.
Identifier: FBbt:00000163
Synonyms: mandibular lobe
Parent terms: is a mandibular segment; is a embryonic gnathal segment
